Pathway: eplerenone pharmacodynamics pathway
Species: Rattus norvegicus
Database: Rat Genome Database Pathway Ontology annotations
Description: The pathway of eplerenone-target interaction and of the biochemical or physiological responses to drug. Eplerenone is an antagonist of the mineralocorticoid receptor and indicated for the reduction of cardiovascular death risk in people with heart failure.  Genetic variations can cause differences in the response of the organism to the drug.
Identifier: PW:0002273
Parent terms: is a eplerenone drug pathway
Evidence codes: ISO sequence orthology

Genes annotated directly: ISO from SMPDB (33):
- Aqp1 (aquaporin 1)
- Aqp2 (aquaporin 2)
- Aqp3 (aquaporin 3 (Gill blood group))
- Atp1a1 (ATPase Na+/K+ transporting subunit alpha 1)
- Atp1a2 (ATPase Na+/K+ transporting subunit alpha 2)
- Atp1a3 (ATPase Na+/K+ transporting subunit alpha 3)
- Atp1a4 (ATPase Na+/K+ transporting subunit alpha 4)
- Atp1b1 (ATPase Na+/K+ transporting subunit beta 1)
- Atp1b2 (ATPase Na+/K+ transporting subunit beta 2)
- Atp1b3 (ATPase Na+/K+ transporting subunit beta 3)
- Atp1b4 (ATPase Na+/K+ transporting family member beta 4)
- Clcnka (chloride voltage-gated channel Ka)
- Fxyd2 (FXYD domain-containing ion transport regulator 2)
- Nr3c2 (nuclear receptor subfamily 3, group C, member 2)
- Scnn1a (sodium channel epithelial 1 subunit alpha)
- Scnn1b (sodium channel epithelial 1 subunit beta)
- Scnn1g (sodium channel epithelial 1 subunit gamma)
- Slc12a1 (solute carrier family 12 member 1)
- Slc12a3 (solute carrier family 12 member 3)
- Slc12a6 (solute carrier family 12, member 6)
- Slc14a2 (solute carrier family 14 member 2)
- Slc1a1 (solute carrier family 1 member 1)
- Slc22a2 (solute carrier family 22 member 2)
- Slc22a6 (solute carrier family 22 member 6)
- Slc38a4 (solute carrier family 38, member 4)
- Slc3a1 (solute carrier family 3 member 1)
- Slc3a2 (solute carrier family 3 member 2)
- Slc6a20a (solute carrier family 6 member 20a)
- Slc7a5 (solute carrier family 7 member 5)
- Slc7a6 (solute carrier family 7 member 6)
- Slc7a7 (solute carrier family 7 member 7)
- Slc7a8 (solute carrier family 7 member 8)
- Slc7a9 (solute carrier family 7 member 9)
